GO term: establishment of blood-nerve barrier
Species: Rattus norvegicus
Database: Gene Ontology annotations
Description: The establishment of the barrier between the perineurium of peripheral nerves and the vascular endothelium of endoneurial capillaries. The perineurium acts as a diffusion barrier, but ion permeability at the blood-nerve barrier is still higher than at the blood-brain barrier.
Identifier: GO:0008065
Synonyms: establishment of blood/nerve barrier
Parent terms: is a endothelial cell development; part of peripheral nervous system development
Aspect: biological process
Evidence codes: IMP mutant phenotype; ISO sequence orthology

Genes annotated directly (4):
- Dmd (dystrophin): acts upstream of or within, ISO
- Agt (angiotensinogen): acts upstream of or within, ISO
- Cldn1 (claudin 1): involved in, IMP PMID:22733753
- Hapln2 (hyaluronan and proteoglycan link protein 2): acts upstream of or within, ISO

Shown not to apply (1):
- Ren (renin): acts upstream of or within, ISO
